Organism: Canis lupus familiaris
Source: Gene Ontology annotations
Aspect: biological process
Evidence codes: IEA electronic annotation

Genes annotated directly (1):
- ACTN3 (actinin alpha 3): involved in, IEA

GO term: positive regulation of bone mineralization involved in bone maturation
Any process that activates or increases the frequency, rate or extent of bone mineralization involved in bone maturation.
Identifier: GO:1900159
Synonyms: up regulation of bone mineralization involved in bone maturation; up-regulation of bone mineralization involved in bone maturation; upregulation of bone mineralization involved in bone maturation
Parent terms: is a positive regulation of bone mineralization
Regulates: positively regulates bone mineralization involved in bone maturation
